GO term: mitochondrial mRNA catabolic process
Species: Rattus norvegicus
Database: Gene Ontology annotations
Description: The chemical reactions and pathways resulting in the breakdown of mRNA transcribed from the mitochondrial genome and occurring in the mitochondrion.
Identifier: GO:0000958
Parent terms: is a mitochondrial RNA catabolic process; is a mRNA catabolic process
Child terms with annotated genes: mitochondrial mRNA surveillance (1)
Aspect: biological process
Evidence codes: IBA biological aspect of ancestor; IEA electronic annotation; ISO sequence orthology; ISS sequence or structural similarity

Genes annotated directly (3):
- Pde12 (phosphodiesterase 12): involved in, ISO
- Pnpt1 (polyribonucleotide nucleotidyltransferase 1): involved in, IBA; IEA; ISO
- Supv3l1 (Suv3 like RNA helicase): involved in, ISS; IEA; ISO
